PD231677
Homo sapiens, Probes & Drugs

Targets (5):
- MAPT (microtubule associated protein tau): biochemical pActivity 4.8
- FTL (ferritin light chain): biochemical pActivity 6.05
- TP53 (tumor protein p53): biochemical pActivity 4.5
- TGR: biochemical pActivity 4.9
- SMN1 (survival of motor neuron 1, telomeric): biochemical pActivity 6.5
